GO term: cell division
Species: Drosophila melanogaster
Database: Gene Ontology annotations
Description: The process resulting in division and partitioning of components of a cell to form more cells; may or may not be accompanied by the physical separation of a cell into distinct, individually membrane-bounded daughter cells.
Identifier: GO:0051301
Parent terms: is a cellular process
Child terms with annotated genes: cytokinesis (103); spermatogonial cell division (4); asymmetric cell division (113); stem cell division (51); embryonic cleavage (5); spermatocyte division (9); neuroblast division (47); symmetric cell division (7); syncytial embryo cellularization (9)
Aspect: biological process
Evidence codes: IBA biological aspect of ancestor; IEA electronic annotation; IMP mutant phenotype

Genes annotated directly (3):
- wac (wee Augmin): involved in, IMP PMID:19289792
- dor (deep orange): involved in, IMP PMID:20418542
- RecQ4 (RecQ4 helicase): involved in, IMP PMID:18755177

Genes annotated directly: involved in, IEA (5):
CycB, CycE, Cdc6, CycA, CycB3

Genes annotated directly: involved in, IBA (5):
APC7, spartin, Cdc27, Cdc16, Cdc23

Further genes annotated to more specific terms (243):
sqh, pnut, cnn, l(2)gl, Cog7, Stat92E, pav, Sara, Prat, flfl, Mer, CG32069, spdo, CG12605, orb2, mir-7, aust, Zif, RhoGEF4, Rab35, Cep135, hyd, Pfdn2, Klp67A, Mgtor,
Cog3, tsr, jar, stwl, Gbeta13F, Ankle2, msi, sau, Septin5, ric8a, l(2)gd1, Prm, RhoGEF2, Delta, esg, wake, dpp, pelo, Sec3, Arf6, numb, bam, bgcn, wcd, Med,
Su(var)3-9, tws, Rac1, Rab1, Nak, chico, slam, Synd, hts, nullo, dap, cv-c, scrt, sna, Rint1, loqs, msps, loco, put, Sxl, Act57B, BoYb, InR, CG30183, pon,
HBS1, twin, Sptz, fs(1)Yb, Galphai, gammaCOP, eff, fws, chic, otu, wor, Det, clu, eIF4A, Alms1a, Exo70, fz, pros, Ggamma1, scra, Sec10, piwi, Rok, borr, Septin1,
par-6, Mad, dunk, WASp, lin-28, Iml1, aurB, CG43324, sax, sip2, IKKepsilon, asp, pAbp, CG15715, polo, Sgt1, bnk, ALiX, Exo84, Mps1, Rab11, cher, mTor, Zw10, Arf1,
mira, mei-P26, Arl2, Capr, Incenp, Cdk1, Act79B, DCTN3-p24, Act5C, alphaTub67C, mir-278, shrb, Syx5, mts, eas, RacGAP84C, mgr, Sec8, ana2, asl, SoYb, nesd, Klp3A, Ehbp1, Kah,
aPKC, Lkb1, rho, Syx1A, upd1, sub, alien, tum, Pkn, Mink, mad2, spir, Sec15, egg, shi, insc, JTBR, Fim, hfp, CSN7, N, Grip128, Fmr1, Act87E, Cnb,
Act88F, CG3632, Rho1, CSN1b, Dcr-1, tut, Grip75, shg, Sec6, flw, Sec5, alphaCOP, Sas-4, bond, Cdc42, tll, dally, bol, Septin4, CG18081, KrT95D, alphaSnap, Cen, CG44085, NHP2,
Myt1, zfh1, AP-2alpha, Graf, Act42A, Galphao, chb, mud, Lis-1, vib, Apc2, ghi, mam, pbl, Myb, aurA, Smn, Septin2, Tbcd, Diap1, fwd, CSN3, dia, cyst, Dhc64C,
pie, pins, Dref, CSN5, sti, brat, CG6051, zip, neur, tkv, brun, Su(H), Zfrp8, baz, Asap, enc, meru, how
